Set: GOBP_POSITIVE_REGULATION_OF_MITOCHONDRIAL_MEMBRANE_POTENTIAL
Species: Homo sapiens
Database: MSigDB 2026.2.Hs, GO biological process
Description: positive regulation of mitochondrial membrane potential
Exact source: GO:0010918

Members (6):
- BAD (BCL2 associated agonist of cell death)
- HNF1A (HNF1 homeobox A)
- MFN1 (mitofusin 1)
- NDUFC2 (NADH:ubiquinone oxidoreductase subunit C2)
- PRKN (parkin RBR E3 ubiquitin protein ligase)
- VCP (valosin containing protein)
